# PMC11216188-peerj-12-17616-s013.pdf-289-VEZF1_VEZF1

Organism: Homo sapiens
Source: Harmonizome dataset Rummagene Transcription Factor Associations 2026
Set type: transcription factor
Association: gene-transcription factor associations from automated text-mining of biomedical literature
Measurement: association by text-mining

Genes (34):
MRC2, BRIP1, MED13, MKS1, GDPD1, PPM1E, RNFT1, YPEL2, SMG8, MTMR4, HEATR6, TBX2, TUBD1, TLK2, PRR11, NACA2, VMP1, SUPT4H1, METTL2A, DYNLL2, SEPTIN4, PPM1D, BCAS3, PTRH2, USP32,
SKA2, APPBP2, INTS2, SRSF1, RAD51C, CLTC, TRIM37, DHX40, RPS6KB1

Study: PMC11216188
